microRNA set: cytoplasmic vesicle membrane
Species: Homo sapiens
Database: miEAA, miRPathDB GO Cellular component mature

microRNAs (24):
- hsa-miR-124-3p
- hsa-miR-1249-3p
- hsa-miR-130a-3p
- hsa-miR-148a-3p
- hsa-miR-148b-3p
- hsa-miR-152-3p
- hsa-miR-155-5p
- hsa-miR-19a-3p
- hsa-miR-19b-3p
- hsa-miR-301a-3p
- hsa-miR-301b-3p
- hsa-miR-30a-5p
- hsa-miR-324-3p
- hsa-miR-3666
- hsa-miR-4295
- hsa-miR-449b-3p
- hsa-miR-451a
- hsa-miR-454-3p
- hsa-miR-4697-3p
- hsa-miR-597-3p
- hsa-miR-6822-5p
- hsa-miR-6834-3p
- hsa-miR-7-2-3p
- hsa-miR-9-5p
